SMARCA5
Homo sapiens, Enrichr library Enrichr Submissions TF-Gene Coocurrence

Set type: genes that most often occur with a transcription factor in gene lists submitted by users
Resource: http://amp.pharm.mssm.edu/Enrichr

Genes (299):
ABCE1, ACTB, ACTG1, ACTL6A, ACTR2, ACTR3, ARF4, ARID4B, ATP2A2, ATP5F1A, ATP5F1B, ATP5F1C, ATRX, AURKB, BAZ1A, BAZ1B, BCLAF1, BHLHE40, BPTF, BUB3, BZW1, CACYBP, CALR, CAND1, CANX,
CAPRIN1, CBX3, CBX5, CCAR1, CCT2, CCT3, CCT4, CCT5, CCT6A, CCT8, CDC5L, CDK1, CFL1, CHD1, CHD4, CKAP5, CLTC, CNOT1, CPSF6, CSDE1, CSE1L, CTDSP2, CTNNB1, DDR2, DDX1,
DDX17, DDX18, DDX21, DDX3X, DDX46, DDX5, DDX6, DEK, DHX15, DHX9, DKC1, DNAJA1, DNMT1, DYNC1H1, EEF1A1, EEF2, EIF2S1, EIF2S2, EIF3A, EIF3E, EIF4A1, EIF4G2, EIF5, EIF5B, ENO1,
EPRS1, ERBIN, ETF1, EZH2, FLNA, FLNB, FUBP1, FXR1, G3BP1, G3BP2, GAPDH, GNL3, GPI, GSPT1, GTPBP4, H2AZ1, HAT1, HDAC1, HDAC2, HMGA1, HMGB1, HMGB2, HNRNPA1, HNRNPA2B1, HNRNPA3,
HNRNPAB, HNRNPC, HNRNPD, HNRNPDL, HNRNPF, HNRNPH1, HNRNPH3, HNRNPK, HNRNPL, HNRNPM, HNRNPR, HNRNPU, HOOK1, HOOK2, HSP90AA1, HSP90AB1, HSP90B1, HSPA4, HSPA5, HSPA8, HSPA9, HSPD1, HSPH1, HUWE1, IARS1,
ILF2, ILF3, IPO5, IPO7, IQGAP1, JUN, KDM1A, KHDRBS1, KIF11, KIF5B, KPNA2, KPNB1, KTN1, LBR, LDHA, LMNB1, LRIG1, LRPPRC, LUC7L3, MAT2A, MATR3, MBNL1, MCM2, MCM3, MCM4,
MCM5, MCM6, MCM7, MKI67, MRPS12, MRPS7, MSH6, MTDH, MTREX, MYBBP1A, MYH9, NAA15, NAA50, NAP1L1, NASP, NCOA3, NIPBL, NOLC1, NONO, NOP56, NOP58, NPM1, NUCKS1, NUCLEOLIN, NUP153,
OTUD4, PABPC1, PAPOLA, PARP1, PCBP1, PCM1, PCNA, PDS5A, PHIP, PITRM1, PKM, PNN, POLR1B, POLR1G, POLR2A, POLR2B, PPP1CB, PPP1R12A, PRDX1, PRKDC, PRP4K, PRPF40A, PRPF8, PRRC2C, PSIP1,
PSMA3, PSMA7, PSMC6, PTBP1, PTGES3, PTMA, RAD21, RAN, RANBP2, RARS1, RBBP4, RBM25, RBM39, RFC1, RIF1, ROCK1, RPL14, RPL23, RPL3, RPL4, RPL5, RPL7, RPLP0, RPS15A, RPS2,
RPS24, RPS3, RPS6, RRM2, RSL1D1, RTN4, RUVBL2, SCAF11, SERBP1, SET, SF3B1, SF3B3, SFPQ, SLC25A5, SLC38A2, SLTM, SMARCA4, SMARCC1, SMC1A, SMC2, SMC3, SMC4, SMCHD1, SNRNP200, SPTBN1,
SRCAP, SRSF1, SRSF10, SRSF11, SRSF2, SRSF3, SRSF6, SRSF7, SSB, SSRP1, STAG2, STMN1, SUPT16H, SUZ12, SYNCRIP, TARDBP, TCP1, TFRC, THOC2, THRAP3, TMPO, TNPO1, TOP1, TOP2A, TOP2B,
TPR, TRA2B, TRAF3, TRIM28, TRIP12, TUBA1B, TUBB, U2SURP, UBE2D3, UBE3A, UBR5, USP1, USP7, VCP, VIM, XPO1, XRCC5, XRN2, YBX1, YWHAE, YWHAG, YWHAQ, YWHAZ, ZNF638
